Organism: Homo sapiens
Source: Harmonizome dataset GWASdb SNP-Phenotype Associations
Set type: phenotype
Association: gene-phenotype associations by manual GWAS curation
Measurement: genetic association by data aggregation from genome-wide association and other genetic association studies

Genes (1338):
HERC2, MC1R, OCA2, AFG3L1P, ZNF276, DPEP1, SPATA33, SPIRE2, CDK10, FANCA, CHMP1A, PRDM7, DBNDD1, ANKRD11, TYR, IRF4, CFH, ARMS2, SPATA2L, NPLOC4, CPNE7, SPG7, GABRG3, LAMA2, RDH5,
RASGRF1, CHRNG, SHISA6, MYO1D, HLA-DRA, TTC3, ZMAT4, DRC4, RBFOX1, SLC24A4, KCNQ5, ZNF778, PTPRR, GRIA4, TJP2, C14orf39, CENPBD1P, PCCA, RORB, VASH2, CNDP2, RFTN1, MYPN, LRP1B, FBXL17,
SCFD2, DENND2A, TSHR, PEX14, ESRRG, MAPT, MYH9, FLNB, AKAP12, SKIC2, CNTNAP2, COL11A1, GFRA1, NUP35, MATN2, CFHR4, IL23R, HTRA1, CFB, NOTCH4, C3, STAT4, TSBP1, LPP, C2,
CDKN2B, HBB, TNXB, LOXL1, ATXN2, CDKN2B-AS1, ATG16L1, BLTP1, KCNT2, PTGER3, CFHR1, LRRK1, DHX15, RASIP1, COL5A1, CSMD1, TCF4, RERE, PLEKHA1, EHMT2, OTUD3, TMCO1, DCLK1, GAS7, ITGAM,
APOC1, HLA-DPA1, ERBB3, IFIH1, HS6ST3, NAA25, SYN3, BAG6, PTPRD, SLIT3, TAP2, SNTG1, FNDC3B, CDH13, MCCD1, NKAIN2, PDGFRA, CARINH, SOX5, CDKAL1, DAB1, HLA-F-AS1, PDE4D, ZBTB41, RNF5,
CLSTN2, CFHR5, MOBP, CLEC16A, NELFE, CHEK2, ETV6, HLA-DMB, OR51F1, MIPEP, LRRC4C, VAV2, CD58, NKX2-3, ASPA, MGAT5, NPAS3, CACNA2D1, ETS1, DENND1A, TNKS, CETP, MIR9-2HG, SLC24A3, BCAS3,
GPC5, WHR1, CTNND2, ATOH7, PLEKHA7, CTSH, KIAA0825, MAML2, HLA-DQA2, HLA-DQB2, IL13, HLA-DRB4, EVI5, TAGAP, PTPRN2, SMAD3, ZGPAT, GPC6, CHSY1, F13B, TENM4, STX8, TRAF1, TNFRSF1A, ASPM,
FAT3, OPCML, OR51B5, COL4A3, PRICKLE2, VIPR2, TNFSF14, ARID3A, AHI1, SRBD1, TNPO3, LACC1, BTNL2, RNASEL, PUS10, TNIP1, MTOR, RSPO1, COL8A1, EIF2AK3, HLA-DQA1, CTNNA2, MDGA2, PKHD1, TNFAIP3,
GSDMB, LINC00578, PLXNA4, FILIP1L, PXDNL, GRM7, NEDD9, ABCA1, CEP43, MST1, UBASH3A, MMEL1, LMO7, IFT54, ABO, BABAM2, RREB1, ZNF536, AGPAT1, SLC30A8, PDE7B, CFHR3, ZBTB20, CTNNA3, LPAR1,
BACH2, GLIS3, TBC1D4, MTHFD1L, CSF1R, FAM53B, BMPR1A, ANKRD55, VAX2, CD86, SIRPG, IL2RA, HLA-DMA, CCR6, MSH5, CD69, SNTB1, SLC16A8, KANK1, TAFA1, PTN, FHIT, FOXP1, PRKD2, LOC100506023,
CYP24A1, TGFBR1, CFHR2, FLJ45872, STX6, CRB1, NXPH1, CMSS1, METTL1, CDSN, KIF21B, BICC1, LOC100147773, CDKN2A, ADAMTS6, TMPRSS9, SEMA3A, MCUB, TACC2, PSORS1C1, POU5F1, CTLA4, SATB1, RAD51B, HDAC9,
AFAP1, GRIN2B, RPTOR, AKAP13, CTIF, SGCA, CBLB, SRSF2, SP140, ATP2B4, STAT3, TMEM132D, APBB1IP, PTPN2, PPP3CA, TNFSF15, TCF19, KIF1B, SLC30A7, TMEM248, CWC27, BANK1, PDZRN4, BRD2, NCOA5,
BTBD16, MACROD2, SPRED2, ARID5B, ZEB2, PARD3B, LOC100506532, PPT2, STAU2, TMEM132C, ZMIZ1, CRMP1, SDK1, TLL1, LOC100129620, STAT2, CAV2, PRKN, LOC100506459, CACNB4, ITLN1, JAZF1, PSORS1C2, NCAM2, RYR2,
SLC6A5, FOCAD, RFX8, INAVA, AGAP2, ARHGAP22, HORMAD2, ATXN2L, SBNO2, CNTN5, COL8A2, DHX16, RELN, NDST4, AATF, ICOSLG, AGER, RBMS3, MARCHF1, NCKAP5, CD247, MALT1, TIMMDC1, NXN, UNC13C,
RNF125, MCTP2, IGF2, CD6, DSP, PRKCE, PHRF1, MAPK1, DKKL1, ADAMTS9-AS2, ZNF767P, SKAP2, ICOS, SYNPO, ADPRS, PCDH7, WDPCP, HLA-DPB1, WWOX, PXK, DOCK2, CAMK1D, PLEK, LOC646021, PVT1,
ARHGAP31, CACNA1E, CD40, USP53, PCMTD1, DPP10, SPATA2, MPV17L2, CD8B, CLECL1, CD226, MERTK, ERBB4, USP37, PTPRT, CNBD1, DSCAML1, TRIM67, USH2A, C6orf15, LARGE1, ADAD1, MTUS1, REST, B3GLCT,
FLI1, CIMAP1B, BATF, SLC15A2, COL10A1, IL7R, KSR2, EGFL8, ADAMTSL1, PAK5, ZFP90, LOC100506047, MLANA, SLC44A4, IL17REL, NR3C2, MACIR, FAM107A, ADAMTS16, PML, CNTN6, SLCO1A2, ASIC2, ADAM18, ATP8A1,
HLA-F, PLA2G12A, TANC1, TOMM40, RPS6KB1, KCNMA1, CDH11, CERS2, MANBA, ZBTB46, LOC339529, ICAM3, IL12RB2, TIMP3, PRRC2A, PROM1, HSPA1L, SDR9C7, CDC50CP, DCLK3, EPS15L1, MIR100HG, TXNRD2, SRPK2, NTRK2,
ATP8B5P, AKAP6, HCG22, HACE1, SPTBN1, PRKRA, UCHL3, MYSM1, PLXDC2, ATXN1, EDIL3, ENOX1, IDO2, SPEF2, LOC729173, BMP6, TIMELESS, LOC100294145, CASS4, SAE1, GPR152, MAP2, AK5, SUMF1, TRAPPC3,
CADPS, MPHOSPH9, MYNN, SNHG28, LOC729305, TMEM39A, ADD3, POMGNT2, ABRAXAS2, SCN2B, PPP1R3B, TNFRSF11A, STN1, SYK, FLT1, HERC1, PVR, GRB10, DNAH5, ZNF804A, ARHGEF10, NECTIN2, ZNF433, PTPRG, UBXN4,
TNFRSF10A, LOC284395, PRKCH, SCN4A, DOCK9, LINC00290, TRIM31, WRN, TTLL4, CYP27C1, LY6G6F, MUCL3, ZNF827, ITPKB, LINC01551, PTGES3, ASAP1, NDFIP1, SS18, SMPDL3B, LARGE2, LEKR1, DNAJB11, AIG1, ARHGAP42,
MIP, LOC643339, VEPH1, SIX6, CNKSR2, RAPGEF5, FCRL3, RPL5, ADGRA2, INSR, TECRL, DNAH9, PPARGC1A, PPARD, CDH4, ERI1, SGF29, NRXN1, NUPR1, CDH2, FBXO15, CS, ANKRD45, MOG, NSMCE2,
MAPK8IP1, CDH1, KCTD7, GRK5, LOC100506085, TRIM2, CHST12, PLCL2, SLC8A3, NLRP11, ALPK2, EGFL6, PARP8, OSCP1, GATA4, C1GALT1, CARMIL1, COMMD6, SGCZ, RGS6, BTBD2, PLB1, ADORA3, NTMT1, TIAM1,
SNHG32, YY1AP1, DAZAP1, CPB1, ADCYAP1R1, EPB41L4A, CAP2, TVP23B, CYP7B1, CAPN7, TOGARAM2, LOC400655, PCSK5, KCNE3, WIPF3, CCDC102A, LDB2, SUCLG2, PEX16, OBSCN, SET, MSN, CASP7, PRRC2C, UBR7,
RASGRF2, YWHAG, MET, KLHL22, CHD4, EIF2AK4, DYNC2I2, AXDND1, DDC, METTL16, TG, RIMS3, FRAT2, CEMIP, LINC02389, ELP2, NFIB, NUB1, IGSF9, ZNRF1, NR1I2, KPNB1, IL12A, CREB5, CAPN9,
OR51E2, GPR75-ASB3, PCSK2, OSBPL6, BMP2, LOC728755, PHF21A, KAZN, VTI1A, CLIC5, PTPA, POPDC3, SAMD12, THSD7B, POU2F3, MALRD1, SKA1, DOK5, ANKRD44, PIAS2, SULT1A2, MLLT3, GLI3, DDX39B, PRKAG3,
MAST2, NUDT8, IMMP2L, HSDL1, MSRB3, AKAP11, CELSR1, MTG2, SPAG16, DIS3L2, NRXN3, CDH18, SNORD48, PAN2, DYSF, DIPK1A, KRT74, CACNA1C, ELMO1, ZDHHC14, PHACTR2, TRIM10, TOMM34, GJA8, SDCBP2,
SLC27A2, CNNM1, FSTL5, ARL15, MYO16, MTA1, SCGB2A2, SLC9C2, INHBC, GNB3, PLEKHA6, USP5, SLC24A5, MAP3K19, KLHL20, AIP, CHCT1, DARS2, SLC44A2, NAPEPLD, CLDN14, LINC00477, ROBO1, RNF213, SAPCD1,
NAA30, ADAMTS17, SLC2A13, CAMK2D, EFNA5, CDKL1, CNTNAP4, LHFPL6, GRAMD1B, MFSD11, PTGES, TPI1, RCAN2, CEP85L, DGKQ, DPPA2, NDST3, PKIA, HEMK1, ADCY2, ASTN2, WDR82, MAML3, CCHCR1, CYFIP1,
GATC, SHROOM3, ALDH1A2, ABCA4, ARHGAP24, EVA1A, HSD17B2, CD300A, LY6K, IFNGR1, FAM169BP, TAF15, TRMT13, ZNF423, CIAPIN1, LIPC, DTHD1, ANTXR1, SLC38A7, NSD1, CASK, SSX2IP, COL27A1, DSTYK, PAX9,
ATP6V0D2, GLIS1, MAGI1, LRRC23, HDAC4, STON2, DCC, NPHS2, ERG, KDM7A, TGFBR3, LOC100288181, ANKRD26P3, PPP2R2C, PPM1H, GRIK1, NRG1, SVIL, GALNT17, TSNARE1, FRMD4B, SLC35A3, E2F5, PDE4B, MAGEB10,
TBX10, KCNK17, SERPINE2, TNP2, LRCH1, NEDD4L, TRAPPC9, TNS1, MEIS1, LOC388210, MTMR10, ST6GALNAC3, RPSAP52, CPVL, MUC22, HNMT, PTCHD1-AS, DENND2B, ANKRD16, CPE, MEGF11, MSRA, PLCB1, RAB3C, PACRG,
NIN, PPFIBP2, NPSR1, POLR2C, ALPK1, DAOA-AS1, KRT26, AGAP1, SEZ6L, TSHZ2, ARHGEF12, STAC, ENPP1, CADM2, MUC21, CLUL1, AIF1, PARVB, IGFBP7, GRID2, CRACD, KLF12, YOD1, DNER, CEP135,
DNAI3, CPNE4, LY6G5C, AGL, RRP1, PFKL, AACS, PIK3R5, RETREG1, HNRNPUL1, FSIP1, RIN2, NKAIN3, MTAP, ZNF717, C8B, ARHGEF3, SLC9A9, CNTN1, TRIM26, TNFRSF10A-DT, ASB3, PADI1, MAP2K1, PBX1,
APOM, DNAAF4, ZDHHC2, PXYLP1, PEMT, GPR180, A2ML1, WDR25, SORCS3, CAMK4, PLXNA2, OR13D1, TMEM45A, DENND1C, C19orf81, SERPINF2, ROBO2, POLR2B, OSBP2, TNFRSF13B, XYLT1, NCF4, IL6, EPHA6, SFSWAP,
LOC158435, MPZL1, PAX6, ZDHHC19, RPS6KA1, FMN1, SOD2, ARHGAP17, VWA8, G6PC2, NALF1, DGKB, FXYD1, CHST11, EGFR, ABCC4, ZFP69, FAM177B, C19orf47, INPP4B, IL7, RAB3B, GART, NWD2, TMTC2,
ADAMTS5, TBCA, DENND10, LHX6, SLC25A37, ADGRV1, FXN, EPHB1, HNRNPLL, MOCS1, LRRTM4, NEGR1, RMDN2, RRP1B, ZNF622, LOC100652770, ALK, LOC648987, NOD1, OR1Q1, GUCY1A2, SGSM2, RSU1, PCDH9, LOC400682,
ARMC9, CPAMD8, GFI1, AGBL1, KDM4C, TSPAN16, ABL1, ZNF329, IRAK2, SLC14A2, GRIK4, ZMYND11, LOC729911, LTBP1, GIMAP1-GIMAP5, NOL10, BBS9, HIVEP3, CENPM, PHLPP1, CHODL, RSPO2, LOC400927, PRR5, PDE11A,
DUSP22, GDNF, LINC01587, AOAH, FAM204A, KLHL29, PRAMEF12, NID1, VPS13D, NCOA1, C1QB, ITGA9, ATP6V0A4, LOC440704, SUSD3, DNHD1, PFKFB2, SORBS2, SYT17, RTF2, CADPS2, FBXO32, B4GALNT1, DXO, USP8,
HPGDS, ADAM23, ANP32CP, DIS3L, DNM3, JAKMIP1, COL19A1, TEX9, DHRS3, UNC5B, DDB2, LY86-AS1, MADD, ODAD2, PTPRZ1, SH3BP5, ZBP1, WWC1, TMTC1, LOC643770, TCF7, SFXN1, ITGA8, AKT2, DEPTOR,
DLGAP1, EGF, STK32B, GFOD1, CEMIP2, LIMCH1, MCC, ARG2, LOC100128714, TCTN2, NAV2, RFC2, DPP8, KLHL3, MEP1A, ROS1, PTPRM, LRRK2, OR10J1, HPSE, COL26A1, AKR1C3, ZDHHC21, RUFY3, ALDH2,
TNIP2, FRMD3, TRIM62, KIAA1549L, TNS3, EFNB2, RNF212, ACP3, APOH, COL18A1, FGF12, PDE10A, GNPTAB, CNOT11, PDZD2, GBE1, ECE1, ERC2, TDO2, DMGDH, CDK6, HDAC11, LAMP5, PADI4, FXYD3,
SMAD9, MYO19, TTYH2, MIPEPP3, ITPR1, LOC349160, TMEM201, ZW10, RIMS1, TCP11, CAPN2, MBTPS1, CFAP47, RYBP, SH2D4B, COL25A1, ZSWIM3, HAPLN1, TSPEAR, GRAMD2B, TANGO6, USP28, ADAM12, MAK, STK40,
ABCA13, IVD, PDE3B, MUSK, KALRN, SCN9A, GUCA1C, COX6B1, CAPN14, MKKS, BBS2, SMARCA2, SLC39A11, OTX2-AS1, DKFZp451B082, APBB2, COPB1, CNOT1, ALMS1, SNX9, ZNF704, WDR62, ASB17, VIT, FARP1,
COL22A1, DDA1, PLPPR1, SULF1, PARL, MAP4K4, KCNIP1, SPOCK1, TNR, EBF4, LRMDA, FAM193A, EPAS1, ZNF30, SASH1, IL31RA, ST8SIA4, GPM6A, SPTA1, TCN2, DNTTIP1, NFASC, GFAP, DCDC2, CD96,
ZNF792, MTUS2, LAMC3, PIEZO2, MTMR7, ANKRD12, ETV1, KIF16B, LAMA1, GALC, ZNF578, PLEKHA2, PRELID2, C1QTNF9B, THRB, C12orf42, USO1, METTL24, ITGAE, PAPPA2, LOC100288798, FLJ45831, BOLA3, ERAL1, CCDC184,
LYPD6B, HEPHL1, IGSF21, ZC3H4, NME8, GRSF1, ICA1L, ADAMTS9, HSPA8, ELOVL6, ADGRL3, AJAP1, PARVA, THSD4, TNIK, PELI2, DHX34, PCDH15, RLF, ABHD17C, NAGA, CHLSN, WIPI2, MXD1, STRN,
TBCD, HDGFL3, LYPD6, USP44, SEC63, ERICH6B, DIAPH1, ARL6IP5, SV2B, CPLANE1, VPS35L, ZNF516, CHD2, RIN3, MCPH1, BDNF-AS, OTOGL, CPNE5, UNC5C, HEATR4, CYB5B, ALG6, C8orf34, ROCK1, MSH4,
SV2C, ITGBL1, SFXN4, THAP8, TNNI3K, RBM19, PATJ, FREM1, DZIP3, STPG2, EML1, DDX4, KCNK9, LOC440600, ANPEP, SLC1A6, CABP7, PRKG1, SRGAP3, EXOC2, CNTN3, FOXO1, SLC47A2, ANKS1B, AP1S3,
RNF181, CNTN4, ANKRD30B, TRAF3IP2-AS1, ABTB2, NCKAP5L, ARHGDIB, ARHGAP18, STARD13, KCNAB1, KLRB1, SIPA1L2, FAM222B, CNIH3, MLX, FAM117B, DDAH1, MAPRE2, VPS4B, RARS1, ME3, MYO18B, ARSB, CRX, CELA3A,
PCDHGA1, FBXO36, BPTF, MYH13, SMIM23, TAF7, CCDC33, GBA3, DPYD, NETO1, AAK1, HLTF, SCN7A, UBE2L3, MRPL30, ABI3BP, CASP6, SGCE, DSCAM, PRDM10, PLA2G4C, HECW2, COX7B2, ACSL5, MYO3B,
RGL1, FANCI, TARBP1, SMARCA5, NRG3, MTCL1, CPEB3, FRAS1, VAV3, PLD5, TRAF4, SLC22A13, GPATCH2L, LIN7B, CDKL2, SLC17A8, IRX2, ANGEL2, ST14, ITGA11, CRYBG1, MOB1A, MAP3K13, ZNF727, CHURC1-FNTB,
KNSTRN, NR1H3, STK39, HS3ST4, NCALD, FAM169A, DBF4, FAM171A1, BPIFC, FBXO41, UNC80, QSER1, DLEU2, CHURC1, EXD2, GRM4, ITIH5, SLC26A9, CCDC102B, LDLRAD3, AGBL4, FCER1A, ABLIM2, KDM4B, CEP192,
AGPAT2, KCNJ6, PDGFD, TMEM244, TSPAN5, PGCKA1, ROCK1P1, MN1, CASD1, FER1L6-AS1, SLC25A40, CCSER1, ZNF462

Gene list: abnormality of the eye
Link: http://jjwanglab.org/gwasdb/gwasdb2/gwasdb2/go_trait/HP:0000478
